Organism: Homo sapiens
Source: DoRothEA, low-confidence levels D and E
Confidence scale: A (highest, curated) to E (lowest, predicted from motifs or co-expression)

Confidence E, negative mode of regulation (1):
IGFBP6

Confidence E, positive mode of regulation (1430):
FCER2 MYNN MOV10L1 PCDHB7 LRCH2 KCNH1 PIGR PALM CX3CL1 ARHGAP11B NXPE3 RUSC1 PIEZO1 CFI PCTP ZDHHC1 SPAG17 HDLBP KCNIP1 TMEM231 FKBP10 TEX26 DOCK2 KIF17 MEI1
RIMKLB NID2 CGB1 SLC29A4 HTRA1 ALKBH8 ARHGAP23 CDC42BPG SCNN1G PSAPL1 SLC16A1 PADI1 SPTAN1 SNRK CETN2 EEF1D CUL4B TRPC1 CHP1 TMEM200B STXBP1 PLCZ1 PPIL6 ADAMTSL1 P3H1
LHFPL6 TAC1 CAND2 PNPO ATP8A2 FMNL3 RILPL1 FAM120A PPIH EPDR1 PODN TRIM3 FAM153B PACS2 SDC1 MGP EFCC1 PDGFB PCDHGA3 ZNF559 HYDIN ANKRD35 NSF ADGRV1 THBS4
RAET1E MAGED2 RAB5C NRXN2 OR2G3 HDAC5 TMEM51 EBF2 PGF C3orf52 CENPN ERAP2 CWC15 CTIF FNBP1 CCL24 CKMT1B EVC2 SLC41A2 GALNT6 ROBO2 ARHGEF10 PDE1A SUPT20H PTPRS
DLG1 F2 POP1 DDIT4L RASAL2 NKD1 KRTAP1-5 FKBP8 GRM7 ZNF559-ZNF177 JAM3 MED1 TRPM1 IKZF3 HBS1L NRBP2 C9orf57 SIRT2 EPS8L3 LRRC4C OLFML2A BCLAF3 CSMD1 HSD17B4 CCDC69
TRIM33 DLGAP4 AHCY ANO1 PDLIM2 OVGP1 CPPED1 IL37 MPP2 PNMA6A PTCH2 PTH1R LMX1B TIE1 SPACA6 ABI3BP LCE1D C1QTNF4 ZNF33B CORO2B LRRC75B UBR4 OR5H2 PLEKHH2 PCIF1
LTBP3 ARVCF HSP90AA1 NFATC1 CCND1 GLI2 MYRIP RBM41 MOB2 PRR32 HMCN1 FPGT VDAC3 ZMYM2 ZNF570 PINLYP NEDD4L THOP1 DCTN1 RBMS2 CNIH1 LOXL4 ABCA9 RBMS3 PREX2
DACT3 ZNF703 TCF7L2 PCBP4 PEAR1 PARVB CCL16 ACAP3 ITM2C AOC3 AKNA CDR2 ANKS1A SFXN3 GABRB2 ZNF236 NBEA CACNA1E CAGE1 CAMTA1 LOXL2 MAP3K3 GABBR1 RUNX1T1 FAM13A
PRR15L LGR6 DNAH1 LZTFL1 ADCY2 SSBP2 COL6A5 SLA2 MEOX2 NGF ITPKB ARSK DBN1 POLE AR GPR155 SERPINB12 CABIN1 PRMT2 MAP7D3 JCHAIN SLC24A1 VEGFB EID2B BRWD1
MRAS NQO2 PAGR1 SDC2 BNC2 OAZ2 RPGRIP1L TIMP4 MITF CARINH EXOSC10 TOMM40L GIPC3 MFAP2 CFAP61 PCDHB9 SLC48A1 KIF3C MEIS3 NAA20 CAVIN3 SELENBP1 CUEDC2 DCLK2 SECISBP2L
LGALS1 OR51S1 TNS1 NTF3 PACC1 PIP4P2 GRIK5 EYA2 KCNMB4 LAP3 LRRC4B DZIP1 CYB5R3 IQCF1 CSRP1 NSDHL NKX3-2 GRIK3 CXCL8 OR2B2 SV2A TRGC1 RASSF8 TNRC18 GNAI3
FBLN5 SFXN2 LARP6 HOXB2 DMPK MPDZ LDLRAD2 EXOC6 WDR64 PLEKHG2 CACNB1 MEF2B SERPINB6 DGKD NRG1 VWC2 GPBP1L1 ATP2B1 SCP2D1 VGLL2 SHISA4 CALHM2 C1QA ARHGEF25 TSPAN33
TIAL1 VSTM4 FADS3 MAF1 UTY PMP22 HSPB6 RERG TNS2 RASGRP3 ADD3 C1QTNF2 LAMA4 COL6A1 RARG ZNF41 FAM229B COL16A1 TTC28 CYP27A1 C3orf18 NOTCH3 C8orf34 TCEAL7 SYT11
PKIG CTAGE15 BCL9 C12orf71 NPAS3 ADCY5 PLXND1 AKAP13 INF2 CUBN SLC15A1 WDR12 TGFB1 ZFPM2 ADGRA2 PRMT8 ABCG5 TMEM98 SOCS4 CDR2L NOVA1 ATP4B HSD11B1 WDR59 TCF3
ST3GAL3 GXYLT1 LLPH PCDH9 NAALADL1 STIMATE-MUSTN1 FRRS1L LCP1 DIPK1B EBF1 ARHGAP17 ARL2 DYSF PML USP32 AXL SUCLA2 LGI4 CERK STAT4 MAGI3 CSNK2B BEND7 CPNE2 IGF2
ATP2A2 AKT2 EFS PYGM MAB21L4 MXRA7 POC1B ARPC3 DDB1 ARMCX1 SRP54 LHX4 SYNE2 NFASC LIPM CASKIN2 AEBP1 CA5A PHACTR1 CEPT1 MOSPD1 SOD3 KLHL29 SLC22A11 ARAP3
LPP AGR2 FGF2 RNF216 HSPA12B RUSC2 OR10H4 TSLIG2 KRTAP4-3 CLEC14A ST6GALNAC3 GLIPR2 BOC PLS3 CAPN2 PRSS36 ANKRD6 RTN4 DENND5A CDH17 AASS ITIH2 TIAM2 FYN NTMT1
HIC1 TSHZ3 RAB34 CYTH3 CSPG4 GLT8D2 PLCD4 SVBP CLIP3 DPYSL3 FLT3LG TOPBP1 SLC25A31 CYS1 ADRA2B PCLO TNFRSF21 MICAL1 CTAGE6 TLE3 COX7A1 SRPRB CCNB3 CAMKK2 KLHL30
FAT1 RGS12 SOBP SMN2 CHD2 SYNE1 NXNL2 RBFOX3 SETD2 ISCU SMC6 MCTP2 DMWD PPIF TGFBR3 ADA2 NCOA5 CAMK2N1 ABCB9 TMIE TNRC6C SGPP2 EIF3B DSCAML1 CFAP68
G6PC2 LIX1L SH3YL1 TOMM7 RGL3 AQP1 CCDC88A DNAH10OS KCNJ13 KIRREL1 BCLAF1 FRZB ANKRD36 IKZF4 FOXP4 ULK4 EMP3 SPRR2B SP5 NPAS2 JCAD TRMT10C RBM38 HSPD1 ARHGEF4
PRDM16 CAMK2G FN3K ATP6V0A4 POLN SSH3 C1orf198 SLC26A10P RAB26 SPMAP2 ATN1 RAB6B OR9Q1 ZCCHC18 SPTBN4 ZSWIM6 AIRE REEP2 ABCC5 NFIA MARS2 TKT CLCN3 RBPJ TIMP2
RBPMS2 HSPG2 TAGLN PIWIL2 PAPLN AAGAB PLA2G2C CEP164 DNAH2 BSPH1 DAPK3 SAMD3 HSPA4 EIF4EBP3 GNA12 CCT5 LRRD1 YRDC CRYGN INPPL1 GPR15LG NOTCH4 PHLDB1 GOLGA8H IL22RA1
MAOA PKP4 PPP1R12C TUSC3 PSD3 ZSCAN20 FEZ1 MTSS2 VIPR2 CFHR2 NPAS4 FSTL4 EPCAM FOXF2 MASP2 EGFLAM SLC29A1 HSPB2 PSAT1 GLI3 KIF13A PDZRN4 AMBRA1 LRCH1 MARVELD1
CFHR5 MDK FNDC11 SEMA3B EGFL7 SNTA1 LHPP DDAH2 ZBTB47 OR10H3 ATP1B2 CASQ2 CLDN5 QTRT2 DPYSL2 ZBTB46 SNN IL17D PBX3 SLC25A28 TDRP MGAT4A GNAI1 IER5L KRT33A
RUFY1 EIF4G3 DPT SEMA4G ZMYND11 HERC4 DCDC1 CNTRL TPCN2 COPZ2 GOLGA1 ZKSCAN4 DZIP1L HADH MCM5 CST9 TUBB3 LAMA3 MICA SP100 RAB27B SRGAP2B CLSTN2 BCAM PRRX1
TRPM8 NAA16 IGFBP7 ZNF202 SMIM10 CP CNOT11 PGRMC1 SCRN3 ZNG1E LZTS2 TSPAN9 PKN1 EBF4 RBM47 CIRSR MEP1B PCED1B PDE4A MAP6 PDZRN3 HCFC1R1 ADAMTS7 MICU2 TSPAN18
AQP6 CHRFAM7A NTRK2 SLC60A1 GARIN6 CIPC CCDC92 ZNF577 RTL5 SRGAP3 HEMK2 TMEM218 STARD3 SLC1A7 UBXN10 SORBS3 PKD2 FAM219A SCUBE3 RHOJ MROH7 ITGA7 PDLIM4 JAM2 FAM111A
PPP1R14A MYEF2 CDH23 CHGB ZNF704 NKRF ZMAT1 CHST14 SMIM9 PVRIG KCNQ4 MCM2 CNTNAP3B MEGF10 KLHL13 SLAMF8 KMT2E GTF2IRD2 HEPACAM NT5C2 MAP7D1 PPM1M H3C6 PTMS MCRIP1
TMEM139 CYGB CACNA1A CNTROB ZNF487 DCHS1 WSCD2 ADGRB3 R3HDML NLGN3 BMPR2 MLIP CDH1 DENND3 GRK5 TWIST2 CZIB PTK2 SSR2 AHDC1 STS MSLN COG1 PPP1R3G ASAP1
MRPS16 JPT1 CCDC102A HLA-DPA1 GNRHR SRGAP2C MYL12A TBX2 CERS6 CFHR1 DNAJC18 NPEPL1 ARHGAP36 MID1 CDH12 NCKAP5L PDZD4 ZNHIT2 CNTLN SCLT1 TMEM44 PLSCR4 TSPAN15 FAM135A OTOF
ARHGEF17 KIAA1614 GSN ADAMTS10 AFAP1 TOMM22 PLAC9 XKR7 RNF146 PDGFRB ACE2 FSTL1 INAFM1 ADAMTSL3 CFAP74 GSTO1 PCDHA11 NRN1 PGR TBKBP1 WFDC11 PLEKHM3 FMN2 SI BAK1
TEAD2 LETMD1 NACAD YIF1B IRAG1 CCDC178 ACSM5 LRP1 FOXO6 TNFSF12 CNOT7 GLP2R LINGO1 DIPK2B FES HMG20B MSRB3 NLGN2 AKR1B1 RADIL LDB3 SMAD6 SLIT1 ZNF423 ZBTB4
LRP3 ADARB1 DDHD1 CCR3 POC1B-GALNT4 UACA BZW1 TCF15 NAB2 OR5H6 SKI ACACA TSGA10 YY1AP1 PRLR LYPLA1 CLK3 CPE PACS1 UGT2A1 ZNF33A EVC PET100 SPEF2 NT5M
RASA4 TTLL3 REM1 SPATA46 KRT80 SSPN DYRK1A NRM GAS6 RABEPK AMY2A GPR173 HEPHL1 CSNK1A1 IDS GABRD PDLIM3 MXRA8 IQSEC1 ACOX2 MAPK3 DPEP2 TRUB2 INSYN2B GOLGA6L9
PAICS GLRA3 AXIN2 CNRIP1 ANKRD13D CPEB4 PRL ZNF772 HAX1 ASPA PMFBP1 NHLH2 TCF21 TCEA2 TTC7B DTX3 GPANK1 TDRD10 LECT2 KIF14 FRAS1 PRPH SNRPN TNFRSF14 STARD9
FHL1 PDLIM7 NPY2R LIMS2 ATP1B4 PRAF2 SACK1H NCS1 TBXA2R RANBP3 TRO LTBP4 KLHDC8B CFAP70 FNDC5 TIGD5 ISYNA1 GRAMD4 CDS2 CRTC2 ITIH5 KLC1 CPXM2 CCDC172 SUN1
VSIG4 TLK2 HABP4 CBL KIF4B ZRANB1 CEP126 ELAVL2 HNF4A RNASE13 ADISSP FPR3 ZSWIM1 NCK2 NUPR1 FGD1 FCRL5 ISM2 STING1 TRIP6 PKD1 NFATC4 LAMA5 CMTM3 CRTAP
SRGAP2 CACNA1C UBE2J1 IFFO1 KIAA1217 NUMBL FAM149A HSPA12A GTF3C6 CCR10 OR6C74 SSC5D STAC XAB2 ENO2 RRAS CRY1 AKT3 CLDN8 ANGPTL2 AGPAT3 KIF7 NAGPA LARGE1 ODF1
VAT1 ARHGAP10 CCDC80 SLC6A16 HHIPL1 ZNF358 RPL34 ABI2 GCA TNFSF9 NRP2 OR6B3 GUCY2C PDGFRL TUBG2 NME1 CD81 PXDC1 RASA3 BMX FKBP9 SLC61A1 RASL12 IGSF23 RHOBTB2
OSBPL5 RNLS DVL3 CNTFR GOLGA2 NXN ING3 CILK1 PRELID3A PPP1R12B SLC15A3 ANKRD13B TCF7 CHST2 CAVIN1 SCNM1 RAI2 CRIP2 SNCG TTYH1 AKR1D1 SYDE1 RORA ANTXR2 IL17A
HOMER3 GOLGA3 RCN3 SH3BGRL RC3H2 SFTPC ZNF334 TTBK2 TATDN3 ZIC4 GSPT1 IL11RA ZCCHC24 FGL2 RHOBTB3 CCL18 ARG2 CNTNAP3 BEAN1 RAB3IL1 PARD3 TULP3 MAGEB18 UNC80 IFRD1
VAMP5 ASB13 SAMD4A MRGPRF NRSN2 PLPPR2 SH3BP1 KANK1 MAF SUCLG2 CRTC3 VEGFD MEIS2 ANK2 DCDC2C SLC26A5 NDFIP2 CARD19 CCDC3 FABP1 EPB41L3 COG5 SPEG BAG2 NUCB1
USP53 PIP5K1C SMAD7 TLR3 FBLN2 MAP3K12 PDE4D ENTREP1 CUEDC1 CRMP1 MAPK8IP1 TTC21B CLSPN SLC12A4 CIC ITGB5 ZNF853 CXCL10 SIL1 POPDC2 BIRC3 ERMAP COL5A1 RTL8C PRX
EPB41L2 GFRA3 IDNK KCNN3 GNAI2 PHOSPHO1 ANTXR1 S100A3 FBXL7 NR2F2 TMEM240 DLC1 SEC23B GJC2 GPX8 PSEN1 FGF13 FRA10AC1 BSCL2 LRRN4CL SGCE TMEM47 CRYGS MLPH PLAAT5
NYX FBXO17 RHBDF1 CHN1 SDK1 NKTR DBNDD2 CBX7 STEAP2 FITM2 C10orf90 TNRC6B TRIOBP HOXA10 RYR3 DGKH RGS6 HAND1 SMARCD3 MAOB DCAKD ST8SIA4 CLK4 TRPC5 PHTF1
C5 SLIT2 MRPS6 MSGN1 CENPH MYO5B PRKAR1B SRSF6 ANKDD1A DIAPH1 NME4 CTAGE8 SGSM2 CEP112 DORIP1 LCAT GNAZ NDC1 TGFB1I1 ATP6V0C QPCT NCALD ARHGAP32 STK25 FAH
SINHCAF MARK4 KDM1B CDH5 SYBU KRT5 TMEM255B EMILIN1 DAAM1 SLC45A1 SLC35F1 STON1 MCC BTN2A2 TFEB BEND5 PHF1 EDDM3A SLC16A7 GLB1L3 CCDC171 FGFR1 EMP2 TLE2 ITGA1
PRRT1 C1R PLCG1 PLPP7 IL1R2 OSMR NT5DC1 ISLR KANK2 HOXD3 RND2 CEP131 GPHB5 KIAA1755 GUCY1B1 ARHGEF6 EDDM3B UCHL3 FXYD6 SORCS1 KCNIP3 HABP2 ADCYAP1R1 MMP20 ZNF3
EXT2 CNNM1 TTYH2 LAYN TINAGL1 CCDC120 GABRR2 LY6G5B TPM2 DENND4C PRELP GUCY1A1 SPATA31F1 EFEMP1 FAM110B LAMB2 MCAM BRSK1 TUB NTAN1 CDK9 OR4B1 SMTN CTAGE9 RNF130
ZNF681 ZNF133 CD86 NMUR1 GPR161 SHC1 STK32A DNAH11 DENND2B SLC22A10 GYPC SEMA3C JHY DOK1 GALT CNR1 COL25A1 NOD2 NLGN1 TTN LRMDA RECK IL36R ARHGEF2 VIM
ITGB1BP1 AGPAT4 MRC2 PLPP1 AIMP2 PDE9A NXPH3 CASP8 PHLDB2 PNMA8B PNPLA2 GASK1A PCBP3 AGAP3 KLHDC10 PCSK5 NCAM1 COPS8 GREB1 SCUBE2 NT5C3B ESAM RARRES2 CHRNB4 APBB1
KCNMA1 TAS2R41 CD40 DOK3 USP11 FGD5 KRTAP19-6 SEMA4C OTUD7B KTI12 FXYD1 CASS4 VDAC1 COL6A2 MYL9 MMP14 OR6B2 HIPK4 INSYN1 RTL9 SWI5 GPSM1 OR52R1 MPDU1 SHOC1
PZP SELENOW POU6F1 SLC16A5 SLC39A13 SLC11A1 EMX2 ZCCHC14 PARD6G RHOQ FPGT-TNNI3K ANKRD29 CYBRD1 IGDCC4 STX2 ADAM33 SHF SOX15 GNG3 STARD13 FHAD1 RCAN3 NLRP13 CD34 CAPRIN2
PRRT2 MUCL3 GRWD1 SCARF2 LMF2 PARP6 CKMT1A TMEM8B SLC22A17 PELI3 DLG4 B4GALNT1 TMEM33 PTGIS TXNDC17 GNAL FGF18 RMP64 MYO9B HTR4 KAT7 LRRC2 KCNK1 OR2AK2 GPM6B
TFE3 HYCC2 WTIP PCGF2 CLDN1 MYH9 TRAF5 ARHGEF40 TMED6 HPS1 SERGEF BRF2 FLNA GTF2IRD2B CARD8 DENND2A MC1R RIPOR1 GLIS2 P3H3 SEPTIN4 EFEMP2 SLC49A4 ATP2B4 CLSTN3
CD36 CPEB1 KIAA1671 RBPMS C1orf122 MEX3B CSMD2 FCGRT TRIML2 HLX ROBO3 KIAA1328 GPRASP1 GIGYF2 ARHGAP6 ITSN2 PDPR SNX27 GDPD5 BMERB1 FUT1 ARL3 COL8A1 GALNT16 ZFTA
JAZF1 SEPTIN5 RGMA CS ANKRD28 ATP8B2 DONSON RASSF6 FBXL2 NEGR1 RFTN1 KAZN C16orf78 GHRH ADRB3 TSPAN4 CCDC81 WNT9B MOB4 C3orf70 CEP68 CTNNAL1 WFS1 ADCK1 FBXO5
PDE5A SLC2A9 SELENOT MYLK4 CHAC2

Transcription factor: TCF7L1 (transcription factor 7 like 1)
